# OGG1

Organism: Homo sapiens
Source: miEAA, miRTarBase mature

microRNAs (11):
hsa-miR-6783-5p, hsa-miR-4728-5p, hsa-miR-5092, hsa-miR-149-3p, hsa-miR-6825-5p, hsa-miR-6883-5p, hsa-miR-6785-5p, hsa-miR-1178-5p, hsa-miR-1260b, hsa-miR-6824-5p, hsa-miR-615-3p
